# nuclear-transcribed mRNA catabolic process, no-go decay (GO:0070966)

Organism: Homo sapiens
Source: miEAA, GO Annotations indirect mature

microRNAs (126):
- hsa-miR-4778-5p
- hsa-miR-3972
- hsa-miR-4451
- hsa-miR-488-5p
- hsa-miR-16-5p
- hsa-miR-221-3p
- hsa-miR-155-5p
- hsa-miR-516b-5p
- hsa-miR-409-3p
- hsa-miR-3667-5p
- hsa-miR-17-5p
- hsa-miR-4999-3p
- hsa-miR-6832-3p
- hsa-miR-4314
- hsa-miR-1-3p
- hsa-miR-96-5p
- hsa-miR-1202
- hsa-miR-4778-3p
- hsa-miR-4659a-3p
- hsa-miR-29c-3p
- hsa-miR-30c-5p
- hsa-miR-320a-3p
- hsa-miR-8485
- hsa-miR-92a-3p
- hsa-miR-190a-5p
- hsa-miR-769-5p
- hsa-miR-371a-5p
- hsa-miR-298
- hsa-miR-520a-5p
- hsa-miR-5006-5p
- hsa-miR-548ao-3p
- hsa-miR-6831-5p
- hsa-miR-6124
- hsa-miR-5706
- hsa-miR-1238-3p
- hsa-miR-6826-5p
- hsa-miR-6861-5p
- hsa-miR-6776-5p
- hsa-miR-34c-3p
- hsa-miR-23c
- hsa-miR-106b-5p
- hsa-miR-6768-5p
- hsa-miR-4659b-3p
- hsa-miR-526b-3p
- hsa-miR-4504
- hsa-miR-195-5p
- hsa-miR-23a-3p
- hsa-miR-19a-3p
- hsa-miR-190b-5p
- hsa-miR-3646
- hsa-miR-3180-5p
- hsa-miR-3127-3p
- hsa-miR-621
- hsa-miR-19b-3p
- hsa-miR-3143
- hsa-miR-326
- hsa-miR-423-5p
- hsa-miR-6715b-3p
- hsa-miR-4782-5p
- hsa-miR-1244
- hsa-miR-6715a-3p
- hsa-miR-548t-5p
- hsa-miR-1226-3p
- hsa-miR-1252-3p
- hsa-miR-4725-5p
- hsa-miR-4729
- hsa-miR-630
- hsa-miR-376a-5p
- hsa-miR-4717-3p
- hsa-miR-15a-5p
- hsa-miR-412-3p
- hsa-miR-519a-3p
- hsa-miR-6826-3p
- hsa-miR-92b-3p
- hsa-miR-7705
- hsa-miR-6875-3p
- hsa-miR-23b-3p
- hsa-miR-93-5p
- hsa-miR-20b-5p
- hsa-miR-6854-5p
- hsa-miR-891b
- hsa-miR-193b-3p
- hsa-miR-15b-5p
- hsa-miR-548ax
- hsa-miR-6756-3p
- hsa-miR-186-5p
- hsa-miR-10b-5p
- hsa-miR-183-5p
- hsa-miR-3927-3p
- hsa-miR-25-3p
- hsa-miR-373-3p
- hsa-miR-561-3p
- hsa-miR-525-5p
- hsa-miR-543
- hsa-miR-542-3p
- hsa-miR-2054
- hsa-miR-1229-3p
- hsa-miR-670-3p
- hsa-miR-493-3p
- hsa-miR-20a-5p
- hsa-miR-519d-3p
- hsa-miR-519c-3p
- hsa-miR-1270
- hsa-miR-204-5p
- hsa-miR-651-3p
- hsa-miR-1279
- hsa-miR-519b-3p
- hsa-miR-15a-3p
- hsa-miR-548ao-5p
- hsa-miR-620
- hsa-miR-6509-5p
- hsa-miR-7158-5p
- hsa-miR-331-5p
- hsa-miR-340-5p
- hsa-miR-4683
- hsa-miR-548az-5p
- hsa-miR-7978
- hsa-miR-130a-5p
- hsa-miR-130b-3p
- hsa-miR-9-5p
- hsa-miR-10a-5p
- hsa-miR-410-3p
- hsa-miR-106a-5p
- hsa-miR-432-5p
- hsa-miR-3146
- hsa-miR-1299
